Disease: thromboangiitis obliterans
Species: Rattus norvegicus
Database: Rat Genome Database disease ontology annotations
Description: A non-atherosclerotic, inflammatory thrombotic disease that commonly involves small and medium-sized arteries or veins in the extremities. It is characterized by occlusive THROMBOSIS and FIBROSIS in the vascular wall leading to digital and limb ISCHEMIA and ulcerations. Thromboangiitis obliterans is highly associated with tobacco smoking.
Identifier: DOID:12918
Synonyms: Buerger's disease; Buerger disease; presenile gangrene; thromboangitis obliterans
Parent terms: is a peripheral vascular disease; is a vasculitis; is a Arterial Occlusive Diseases
Evidence codes: IDA direct assay; IEP expression pattern; ISO sequence orthology

Genes annotated directly (7):
- Ucn (urocortin): IDA PMID:19572944; IEP PMID:19572944
- Crhr1 (corticotropin releasing hormone receptor 1): IEP PMID:19572944
- Eln (elastin): ISO PMID:8763587
- Ager (advanced glycosylation end product-specific receptor): IEP PMID:23069071 | treatment, IDA PMID:23069071
- Vcam1 (vascular cell adhesion molecule 1): IEP PMID:23069071; ISO PMID:12086338
- RT1-CE16 (RT1 class I, locus CE16): susceptibility, ISO PMID:32567246
- RT1-Db1 (RT1 class II, locus Db1): susceptibility, ISO PMID:32567246
